# GO0046426 negative regulation of jak stat cascade

Organism: Mus musculus
Source: miEAA, miRWalk GO mature

microRNAs (17):
mmu-let-7b-5p, mmu-miR-103-3p, mmu-miR-107-3p, mmu-miR-122-5p, mmu-miR-124-3p, mmu-miR-155-5p, mmu-miR-15a-5p, mmu-miR-17-5p, mmu-miR-196a-5p, mmu-miR-19b-3p, mmu-miR-26a-5p, mmu-miR-297a-5p, mmu-miR-301b-3p, mmu-miR-340-5p, mmu-miR-34b-5p, mmu-miR-425-5p, mmu-miR-758-3p
